# KLF9 human tf ARCHS4 coexpression

Organism: Homo sapiens
Source: Enrichr library ARCHS4 TFs Coexp
Set type: genes whose expression correlates most with the named gene across public RNA-seq samples
Resource: http://amp.pharm.mssm.edu/archs4

Genes (299):
ABCA2, ABCA8, ABLIM1, AC013461.1, AC255361.1, ACADVL, ACO2, ACTA1, ACTN2, ADD1, ADGRF5, ADH1B, ADPRHL1, ADSS1, AGPAT3, ALDH2, AMPD1, ANKH, ANKRD23, APOBEC2, AQP1, ARHGEF12, ART1, ASB10, ASB2,
ATP1A2, ATP2A1, ATP2A2, ATP2B2, BCL2L2, BIN1, BTBD1, C10orf71, C1R, C1S, CA3, CACNA1S, CALCOCO1, CAMKK2, CAMTA2, CAPN3, CARNS1, CASQ1, CAST, CBX7, CEBPD, CH17-472G23.4, CKMT2, CLIC5, CMYA5,
COQ8A, CORO6, COX6A2, COX7A1, CPLX2, CRY2, CRYAB, CSRP1, CSRP3, CTIF, CTSF, CYBRD1, DAAM2, DAB2IP, DCAF6, DDN, DDR2, DES, DHRS7C, DNAJB2, DOCK9, DUSP3, EEF1A2, EFR3A, EHBP1L1,
ENDOD1, EPAS1, F8, FAIM2, FBXO32, FBXO40, FHL1, FILIP1L, FITM1, FKBP5, FOSL2, FOXO4, FXYD1, FYCO1, FZD4, GABARAPL1, GABRD, GAS7, GLUL, GPD1L, GPIHBP1, GRIN2C, H6PD, HHATL, HIVEP2,
HJV, HSPB6, HSPB8, IGIP, IL17D, IL1R1, IL6ST, ILRUN, INPP5A, JPH1, JPH2, KAT2B, KCNJ12, KCNJ9, KCNT1, KIF13A, KIF1C, KLF13, KLHL38, KLHL40, KLHL41, LAMA2, LDB3, LDHD, LGI3,
LMCD1, LMOD2, LRP1, LRRC14B, LRRC39, LYNX1, LYVE1, MAOB, MAP4, MAP7D1, MAPK8IP3, MB, MBNL2, MEF2D, MFN2, MGLL, MINK1, MLLT6, MPRIP, MTURN, MTUS1, MYADML2, MYBPC1, MYBPC2, MYF6,
MYH2, MYH7, MYL2, MYL3, MYLK2, MYO18A, MYO18B, MYOM1, MYOM2, MYOT, MYOZ1, MYPN, NACC2, NDRG2, NFE2L1, NFIC, NFIX, NR1D1, NR1D2, NR3C2, NRAP, NT5C1A, NXPH3, OBSCN, OGDH,
OPTN, PACSIN3, PDE4A, PDE4DIP, PDLIM3, PEBP4, PER1, PERM1, PFKFB1, PGAM2, PGM1, PHYHIP, PIK3R1, PINK1, PKD1, PLEKHM2, PLPP7, PPARGC1A, PPDPFL, PPFIA4, PPP1R3A, PPP1R3C, PPP3CB, PPP3R1, PPTC7,
PRKACA, PTGDS, PTPRB, PTPRM, PXDC1, PYGM, RAPGEF3, RAPGEF5, RBFOX1, RHOB, RHOQ, RP11-766F14.2, RPL3L, RYR1, S100A1, SAMD4A, SASH1, SCARA5, SCN1B, SCN4A, SCN4B, SGCA, SGCD, SGCG, SHISA4,
SIK2, SIK3, SKI, SLC20A2, SLC25A25, SLN, SMARCA2, SMCO1, SMOC2, SMPX, SMYD1, SNAP25, SNED1, SNTA1, SORBS1, SORT1, SPARCL1, SPEG, SPOCK2, SPTBN1, SPTBN4, SRL, STAC3, STBD1, STOM,
STYXL2, SVIL, SYNE1, SYNM, SYNPO2, SYPL2, TACC1, TCAP, TCEA3, TEF, TGFBR2, THRA, TLE5, TMEM38A, TMOD4, TMT1A, TNNC1, TNNC2, TNNI2, TNNT1, TNNT3, TNS1, TNS2, TNXB, TOM1L2,
TP53INP2, TPCN1, TPM2, TPPP, TRDN, TRIM54, TRIM63, TUBB4A, TXLNB, UBR3, UCP3, USF2, VPS13D, WBP2, WDTC1, WI2-1896O14.1, XIRP1, XIRP2, YBX3, YPEL2, ZBTB4, ZBTB47, ZCCHC24, ZHX3
